Organism: Homo sapiens
Source: Human Reference Atlas ASCT+B tables
Organ: prostate
References: doi:10.1002/path.5751

Gene markers (3):
ACTA2, MCAM, CD36

Cell type: vascular associated smooth muscle cell, prostate
Located in: vascular smooth muscle
